Organism: Mus musculus (genes given as human orthologs)
Source: Harmonizome dataset MPO Gene-Phenotype Associations
Set type: phenotype
Association: gene-phenotype associations from phenotyping studies of knockout mice
Measurement: association by various assays depending on phenotype

Genes (19):
- ACTG1 (actin gamma 1)
- ADGRV1 (adhesion G protein-coupled receptor V1)
- ATP2B2 (ATPase plasma membrane Ca2+ transporting 2)
- BARHL1 (BarH like homeobox 1)
- CDH23 (cadherin related 23)
- COL1A1 (collagen type I alpha 1 chain)
- CS (citrate synthase)
- FBXO2 (F-box protein 2)
- FIGN (fidgetin, microtubule severing factor)
- FSCN2 (fascin actin-bundling protein 2, retinal)
- LRP2 (LDL receptor related protein 2)
- MYH9 (myosin heavy chain 9)
- MYO7A (myosin VIIA)
- NDP (norrin cystine knot growth factor NDP)
- NFKB1 (nuclear factor kappa B subunit 1)
- NGFR (nerve growth factor receptor)
- POLG (DNA polymerase gamma, catalytic subunit)
- SOD1 (superoxide dismutase 1)
- TNFRSF11B (TNF receptor superfamily member 11b)

Set: increased susceptibility to age-related hearing loss
greater than normal loss of hearing associated with advancing age, manifest as reduced ability to perceive or discriminate sounds; the pattern and age of onset vary (Mammalian Phenotype Ontology, MP_0004748)
Link: http://www.informatics.jax.org/searches/Phat.cgi?id=MP:0004748
